# proteasomal protein catabolic process

Organism: Pseudomonas aeruginosa PAO1
Source: Gene Ontology annotations
Aspect: biological process
Evidence codes: IBA biological aspect of ancestor; IEA electronic annotation

The chemical reactions and pathways resulting in the breakdown of a protein or peptide by hydrolysis of its peptide bonds that is mediated by the proteasome.

Genes annotated directly (2):
- hslU (ATP-dependent protease ATP-binding subunit HslU): involved in, IEA
- PA2618 (arginyl-tRNA--protein transferase): involved in, IBA

Further genes annotated to more specific terms (2):
- nosD (copper-binding periplasmic protein)
- algG (alginate-c5-mannuronan-epimerase AlgG)

Identifier: GO:0010498
Synonyms: proteasome-mediated protein catabolic process; proteasome-mediated protein catabolism
Parent terms: is a protein catabolic process
Child terms with annotated genes: proteasome-mediated ubiquitin-dependent protein catabolic process (3)
